Retinal Bipolar neuron - Eye
Homo sapiens, Enrichr library HuBMAP ASCTplusB augmented 2022

Set type: marker genes of a cell type
Resource: https://hubmapconsortium.github.io/ccf-asct-reporter/

Genes (110):
RP11-74M13.4, CCDC175, IFIT1B, IGSF21, NTRK3, TOGARAM2, ARGFXP2, CHRNA4, NR2E1, RBP3, CCDC177, GOLGA2P11, TBX5, PCDHAC1, RCVRN, GALR1, RD3, TUBB4A, RP11-484L7.2, PRDM14, RAX2, MIP, CPLX2, SLC38A11, SIX6,
RPS4XP5, LDLRAD1, SLC24A2, PTPRT, CLEC19A, TMEFF2, RGSL1, AP002962.1, RP11-454F8.2, RP11-432B6.1, UNC13C, VSX2, LRFN2, CRYAA, RYR2, SCN1A, LGSN, TULP1, USH2A, NPAP1, CRABP1, SLC35D3, SEZ6, RAX, AC004945.1,
ACSL6, EGFEM1P, ANKUB1, TNR, MYO15A, AC002543.2, VSX1, ZIC3, NPFFR1, GRID2, SPATA1, MGAT4EP, LINC02898, MS4A2, PDE6A, LHX2, SOX2, RP3-406A7.5, WIF1, SLFN12L, MIR9-1HG, OPCML, CADPS, NDST4, SIGLEC8,
ADGRG2, GRM6, KCNG4, CHRNA3, GABRR3, IARS2P1, TAFA4, SERTM1, HMX1, IRS4, ISL1, PDC, TRPM1, WFIKKN2, TENM1, CRHR1, OR7E28P, ASTN1, OTX2, CSMD3, DUSP26, CH507-152C13.3, TRPM3, SRRM4, GNAO1,
ZIC4, ZIC2, PRKCA, CADM2, CABP5, OPTC, GRIK1, MPPED1, HBA2, ZIC1
